# familial adult myoclonic epilepsy 7

Organism: Danio rerio
Source: Alliance of Genome Resources disease annotations
Evidence codes: IEA electronic annotation

A familial adult myoclonic epilepsy that has material basis in a heterozygous 5-bp repeat expansion in the RAPGEF2 gene on chromosome 4q32.1.

Associated genes (2):
- rapgef2b (Rap guanine nucleotide exchange factor 2b): implicated via orthology, IEA based on RAPGEF2 (Hsa)
- rapgef2a (Rap guanine nucleotide exchange factor 2a): implicated via orthology, IEA based on RAPGEF2 (Hsa)

Identifier: DOID:0111694
Synonyms: BAFME7; BENIGN ADULT FAMILIAL MYOCLONIC EPILEPSY 7; FAME7; familial cortical myoclonic tremor and epilepsy 7; familial cortical myoclonic tremor with epilepsy 7; FCMTE7
Parent terms: is a autosomal dominant disease; is a familial adult myoclonic epilepsy
